Organism: Danio rerio
Source: ZFIN single-gene phenotypes, by affected structure or process
Aspect: biological process

Genes whose perturbation gives this phenotype (1):
- hsp90b1 (heat shock protein 90 beta family member 1): (decreased process quality) AB + MO3-hsp90b1 ZDB-PUB-170817-20

Phenotype: defense response to Gram-positive bacterium
Reactions triggered in response to the presence of a Gram-positive bacterium that act to protect the cell or organism.
Identifier: GO:0050830
Synonyms: defence response to Gram-positive bacteria; defence response to Gram-positive bacterium; defense response to Gram-positive bacteria
Parent terms: is a defense response to bacterium
